ARID5A (AT-rich interaction domain 5A)
Homo sapiens, ChEA3 tissue library, cervix

Content: genes co-expressed with the factor in samples of this tissue

Co-expressed genes (300):
PLEKHO2, CD74, IL10RA, CD93, LAPTM5, POU2F2, MMP19, TNFRSF1B, ITGB2, TOM1, C1QA, CD4, HAPLN3, SEMA4A, SPI1, NFATC1, IL4I1, HLA-E, CORO1A, HLA-B, FCGRT, ZFP36, SH2B3, HLA-DPA1, STK10,
CSF1R, IRF2BPL, CNDP2, TMC8, CD84, SUSD6, RASSF2, JAK3, FLT1, IKZF1, PLTP, CYTH4, MAFB, TRAF1, ADA2, TMEM176B, SLCO2B1, LIMD2, ZNF516, CD3E, PTX3, FNBP1, ARHGEF6, ACSS1, CTC-451P13.1,
HLA-DRB3, MYO9B, GAS7, TCN2, LZTS1, LILRB1, TYMP, NAGK, RPL21P111, CD37, KDM6B, APCDD1, APOE, DOCK2, LILRB4, CST7, TRBJ1-5, IGLV3-19, RELB, TAMALIN, GBP2, IGHV1-14, PEPD, STAB1, SAMHD1,
NEDD4L, FES, CCR5, IGHV3OR16-8, TRAJ38, GIMAP3P, RP11-112N23.1, IGHV3-23, ADAM28, IGHV3-21, CRISPLD2, RP11-146N23.1, RP11-864N7.2, WDFY4, RPS3AP49, TRBV15, PFKFB3, TRBJ1-6, GIMAP5, RPL24P2, HLA-DRB1, IGHV3-63, ZEB2, PLA2G7, TNFRSF14,
IGHV1-69-2, IGLC2, RP11-231N9.1, IGLV3-21, PARM1, RP11-492M23.2, AHDC1, CTC-260F20.3, IGHV4-39, MZB1, TRAJ29, IGHV3-48, IGHA2, TAPBP, IGLV2-23, PLPP3, IGHV3-6, RPL10P3, ISG20, ADAMTS4, IGHV3-62, ITPKB, IGKV2-24, AC092798.2, MAN1C1,
PPP1R16B, IGHV3-49, IGLV1-51, IGHV4-34, IGHJ2P, BCL11A, IGLV4-3, F13A1, TNIP2, GPR174, TRAJ6, RASSF4, IGHV3-74, IGHV4-59, IGLJ3, CIITA, SEMA6B, HLA-DPB1, GVINP1, IGLV8-61, VSIG4, TRIM22, CRTAM, RP11-553N16.1, RP11-120K18.3,
PECAM1, CSTB, IGLV1-40, IGHV3-7, TRAJ5, RPL32P34, RP11-490K7.1, AC005262.4, TRAJ13, RPL7P44, IGHV4-28, FCGR1A, DECR1, CTD-2192J16.15, IGLV2-14, RPL21P120, ADAMTS2, APOL1, JUN, RP11-405L18.4, CTSB, IGHG1, HLA-DMA, RP11-294C11.2, SNX20,
RPL3P1, IGHV3-72, SOD3, CD163, RPS12P23, MERTK, HLA-DQB1, PPEF2, ESAM, IGHJ3P, IGLV1-44, RPL34P18, IGHV6-1, XAGE1A, THEMIS2, RPL12P13, CARM1LP, RASGRP2, IGKV1-39, COMT, PTPRE, IGHV3-60, RPL6P29, RP11-244J10.1, CYBB,
ZAP70, MMP9, PLEKHM1, IGKV3-20, CTSH, RNF175, DENND2D, BACC1, NPC2, IGHV3-33, BRI3, LGALS2, SDS, IL10RB, FCN1, CYLD, TRAJ36, NKG7, NOD2, ACP5, TNXB, ADAM8, HBA2, IGHJ2, TRANK1,
BTG2, CEBPB, APOBEC3G, RPL3P3, STK40, TRAJ50, TRBV5-1, FPR3, LPAR4, GIMAP4, ATP5MG, RP11-524O24.2, TBXAS1, CSF3, ZNF90, IGLV1-47, IGKV1-8, RP1-182O16.1, SPATA13, APOBEC3D, TRBJ1-4, IGHG2, IGLV2-8, EBF4, FMO3,
PTGDS, HLA-DRA, PPP1R15A, RPL36A-HNRNPH2, ITGA8, RPL21P132, TCF25, IGHV3-73, PLEKHO1, CD58, RALYL, COMMD10, IGHV1-67, CHRNB1, COL18A1, LILRA1, SGK3, TRPV4, MXD1, RP4-814D15.2, JAML, GLUL, RPL7P13, LCN6, TRAV26-2,
TCHP, TLR2, PLK3, RP11-293F5.8, AC009413.2, IGHV2-5, IGKV2-29, IRF2, AC233755.2, RP11-20O24.1, MSC, PLAC8, MILR1, IGLV6-57, TRBV4-1, UQCR10, PSENEN, TTYH2, AC012454.4, RNASE6, FCGBP, CD5, CLNK, FCGR3A, MS4A6A
